# thermosensory behavior (GO:0040040)

Organism: Drosophila melanogaster
Source: FlyEnrichr library GO Biological Process GeneRIF Predicted zscore
Set type: genes predicted for the term from their co-expression with genes already linked to it

Genes (113):
brp tau app Lgr1 CASK Nep3 stmA Schip1 Galphaq Actbeta DopEcR ninaB norpA Lk6 rtp nSyb Loxl2 slgA trp stops ths tsl sgg sdt comt
Fbxl4 Hs3st-A Syn unc-104 Irk2 Oamb bchs Dfd chp Rab3 wit Ggamma1 Cds trpl Lpin ninaC Nep4 dsb Aplip1 Cadps Acsl Pkn ACC Aldh Rh5
Usp8 Pdfr Desat1 tim gl futsch Amph per Syt4 Pph13 inaD lqf repo Idgf4 shi Pdh Sik2 SPE Rh6 anchor Cow qvr eys eas Mhcl
Shal speck Synd nwk Tusp ltl Sidpn Ace rdgB crc Appl Adh cpx Mob2 Syt1 retinin Arr2 Synj Dab List wnd PKD Ank2 ninaE Atpalpha
Wdr62 nec e cry Pde6 Ncc69 CarT t Culd rut bdl Vha100-1 Nrx-1
